# regulation of proteasomal protein catabolic process

Organism: Gallus gallus
Source: Gene Ontology annotations
Aspect: biological process
Evidence codes: IBA biological aspect of ancestor; IEA electronic annotation

Any process that modulates the rate, frequency, or extent of the chemical reactions and pathways resulting in the breakdown of a protein or peptide by hydrolysis of its peptide bonds that is mediated by the proteasome.

Genes annotated directly (3):
- PSME3 (proteasome activator subunit 3): involved in, IBA
- TRAF7 (TNF receptor associated factor 7): involved in, IBA
- PSME1 (proteasome activator subunit 1): involved in, IBA; IEA

Genes annotated directly: involved in, IEA (12):
- GPX1 (glutathione peroxidase 1)
- NUDT15 (nudix hydrolase 15)
- PSMA1 (proteasome subunit alpha 1)
- PSMA2 (proteasome subunit alpha 2)
- PSMA5 (proteasome subunit alpha 5)
- PSMA7 (proteasome subunit alpha 7)
- PSMB2 (proteasome subunit beta 2)
- PSMB4 (proteasome subunit beta 4)
- PSMB5 (proteasome subunit beta 5)
- PSMD14 (proteasome 26S subunit, non-ATPase 14)
- TMF1 (TATA element modulatory factor 1)
- USP14 (ubiquitin specific peptidase 14)

Further genes annotated to more specific terms (88):
- AQP11 (aquaporin 11)
- ATXN3 (ataxin 3)
- AXIN1 (axin 1)
- AXIN2 (axin 2)
- BAG2 (BAG cochaperone 2)
- BAG5 (BAG cochaperone 5)
- CAV1 (caveolin 1)
- CBFA2T3 (CBFA2/RUNX1 translocation partner 3)
- CCDC6 (coiled-coil domain containing 6)
- CDC20B (cell division cycle 20B)
- CLU (clusterin)
- COMMD1 (copper metabolism domain containing 1)
- CSNK1D (casein kinase 1 delta)
- CSNK1E (casein kinase 1 epsilon)
- CSNK2A2 (casein kinase 2 alpha 2)
- DAB2 (DAB adaptor protein 2)
- DAB2IP (DAB2 interacting protein)
- DDA1 (DET1 and DDB1 associated 1)
- DDRGK1 (DDRGK domain containing 1)
- DET1 (de-etiolated homolog 1 (Arabidopsis))
- DVL1 (dishevelled segment polarity protein 1)
- ECSCR (endothelial cell surface expressed chemotaxis and apoptosis regulator)
- FBXW7 (F-box and WD repeat domain containing 7)
- FBXW8 (F-box and WD repeat domain containing 8)
- FZR1 (fizzy/cell division cycle 20 related 1)
- GIPC1 (GIPC PDZ domain containing family member 1)
- GLMN (glomulin, FKBP associated protein)
- GLTSCR2 (glioma tumor suppressor candidate region gene 2)
- GNA12 (G protein subunit alpha 12)
- HERPUD1 (homocysteine inducible ER protein with ubiquitin like domain 1)
- HSP90AB1 (heat shock protein 90 alpha family class B member 1)
- KAT2A (lysine acetyltransferase 2A)
- KCNE2 (potassium voltage-gated channel subfamily E regulatory subunit 2)
- KLHL40 (kelch like family member 40)
- LOC419074 (F-box/WD repeat-containing protein 7)
- LRRK2 (leucine rich repeat kinase 2)
- MAP1A (microtubule associated protein 1A)
- MDM2 (MDM2 proto-oncogene)
- MTOR (mechanistic target of rapamycin)
- N4BP1 (NEDD4 binding protein 1)
- NUB1 (negative regulator of ubiquitin like proteins 1)
- OGT (O-linked N-acetylglucosamine (GlcNAc) transferase)
- OPHN1 (oligophrenin 1)
- OSBPL7 (oxysterol binding protein like 7)
- PABIR1 (PABIR family member 3)
- PABIR2 (family with sequence similarity 122A)
- PAQR3 (progestin and adipoQ receptor family member 3)
- PARK2 (parkin RBR E3 ubiquitin protein ligase)
- PHF20L1 (PHD finger protein 20 like 1)
- PLK1 (polo like kinase 1)
- PLK3 (polo like kinase 3)
- PPEF1 (protein phosphatase with EF-hand domain 1)
- PRICKLE1 (prickle planar cell polarity protein 1)
- PSEN1 (presenilin 1)
- PSMD10 (proteasome 26S subunit, non-ATPase 10)
- PSME3IP1 (proteasome activator subunit 3 interacting protein 1)
- RACK1 (receptor for activated C kinase 1)
- RAD23A (RAD23 homolog A, nucleotide excision repair protein)
- RAD23B (RAD23 homolog B, nucleotide excision repair protein)
- RBX1 (ring-box 1)
- RCHY1 (ring finger and CHY zinc finger domain containing 1)
- RFWD2 (ring finger and WD repeat domain 2)
- RNFT1 (ring finger protein, transmembrane 1)
- RNFT2 (ring finger protein, transmembrane 2)
- SH3RF2 (SH3 domain containing ring finger 2)
- SIK2 (salt inducible kinase 2)
- SIRT1 (sirtuin 1)
- SIRT2 (sirtuin 2)
- SOCS4 (suppressor of cytokine signaling 4)
- SOCS5 (suppressor of cytokine signaling 5)
- STUB1 (STIP1 homology and U-box containing protein 1)
- STYX (serine/threonine/tyrosine interacting protein)
- TAF9 (TATA-box binding protein associated factor 9)
- TLK2 (tousled-like kinase 2)
- TMEM259 (transmembrane protein 259)
- TRIB1 (tribbles pseudokinase 1)
- TTC36 (tetratricopeptide repeat domain 36)
- UBQLN1 (ubiquilin 1)
- UBQLN4 (ubiquilin 4)
- UBXN2A (UBX domain protein 2A)
- USP13 (ubiquitin specific peptidase 13)
- USP19 (ubiquitin specific peptidase 19)
- USP25 (ubiquitin specific peptidase 25)
- USP38 (ubiquitin specific peptidase 38)
- USP5 (ubiquitin specific peptidase 5)
- WAC (WW domain containing adaptor with coiled-coil)
- XPO1 (exportin 1)
- ZER1 (zyg-11 related cell cycle regulator)

Identifier: GO:0061136
Parent terms: is a regulation of protein catabolic process
Regulates: regulates proteasomal protein catabolic process
Child terms with annotated genes: regulation of proteasomal ubiquitin-dependent protein catabolic process (65); negative regulation of proteasomal protein catabolic process (25); positive regulation of proteasomal protein catabolic process (60); regulation of ERAD pathway (15)
